Organism: Rattus norvegicus
Source: miEAA, GO Annotations indirect mature

microRNAs (2):
rno-miR-34a-5p, rno-miR-16-5p

microRNA set: chromosome organization involved in meiotic cell cycle (GO:0070192)
